Organism: Drosophila melanogaster
Source: Alliance of Genome Resources curated wild-type expression

Genes expressed here (1):
- esg (escargot): (pupal stage, in situ reporter) PMID:22912593

Structure: posterior dorsal histoblast nest abdominal 7
Bilaterally-paired histoblast nest found in the epidermis of abdominal segment 7. This nest is found in a posterior dorsal position and contains approximately 6 cells.
Identifier: FBbt:00001816
Parent terms: is a posterior dorsal histoblast nest abdominal; part of larval abdominal segment 7
